# PMC2860895__F1

Organism: Homo sapiens
Source: Harmonizome dataset PFOCR Pathway Figure Associations 2024
Set type: pathway
Association: protein-pathway associations extracted from figures in published literature
Measurement: association by literature curation

TOM1L2 and genes associated with Alzheimer's disease in the human interactome (Pathway Figure Optical Character Recognition, )

Genes (34):
- QKI (QKI, KH domain containing RNA binding)
- CNNM2 (cyclin and CBS domain divalent metal cation transport mediator 2)
- RAB11B (RAB11B, member RAS oncogene family)
- ARVCF (ARVCF delta catenin family member)
- SLC30A8 (solute carrier family 30 member 8)
- STXBP1 (syntaxin binding protein 1)
- APP (amyloid beta precursor protein)
- PSEN1 (presenilin 1)
- SLC13A5 (solute carrier family 13 member 5)
- RAB6A (RAB6A, member RAS oncogene family)
- LBP (lipopolysaccharide binding protein)
- EHD3 (EH domain containing 3)
- SLC13A3 (solute carrier family 13 member 3)
- SLIT2 (slit guidance ligand 2)
- CTSF (cathepsin F)
- SLC30A3 (solute carrier family 30 member 3)
- WBP2 (WW domain binding protein 2)
- REPS1 (RALBP1 associated Eps domain containing 1)
- NEDD4L (NEDD4 like E3 ubiquitin protein ligase)
- PSEN2 (presenilin 2)
- STX12 (syntaxin 12)
- RAB6B (RAB6B, member RAS oncogene family)
- CAMK2B (calcium/calmodulin dependent protein kinase II beta)
- TOM1L2 (target of myb1 like 2 membrane trafficking protein)
- KIFC3 (kinesin family member C3)
- KCNH3 (potassium voltage-gated channel subfamily H member 3)
- EHD2 (EH domain containing 2)
- FBXL2 (F-box and leucine rich repeat protein 2)
- APOE (apolipoprotein E)
- DRAP1 (DR1 associated protein 1)
- KLB (klotho beta)
- GSTT1 (glutathione S-transferase theta 1)
- CROT (carnitine O-octanoyltransferase)
- PRDX5 (peroxiredoxin 5)

Study: PMC2860895
Link: https://pfocr.wikipathways.org/figures/PMC2860895__F1.html
